Organism: Homo sapiens
Source: Harmonizome dataset CTD Gene-Chemical Interactions
Set type: chemical
Association: gene-chemical associations by manual literature curation
Measurement: association by literature curation

Genes (10):
- ABCC2 (ATP binding cassette subfamily C member 2)
- ABCC4 (ATP binding cassette subfamily C member 4 (PEL blood group))
- CD86 (CD86 molecule)
- CXCL8 (C-X-C motif chemokine ligand 8)
- NES (nestin)
- PGD (phosphogluconate dehydrogenase)
- SLC22A12 (solute carrier family 22 member 12)
- SLC22A20P (solute carrier family 22 member 20, pseudogene)
- SLC22A6 (solute carrier family 22 member 6)
- SLC22A8 (solute carrier family 22 member 8)

Gene set: Penicillin G
Link: http://ctdbase.org/detail.go?type=chem&acc=D010400
